Gene list: positive regulation of isotype switching
Species: Homo sapiens
Database: Harmonizome dataset GO Biological Process Annotations
Description: Any process that activates or increases the frequency, rate or extent of isotype switching. (Gene Ontology, GO_0045830)
Link: http://amigo.geneontology.org/amigo/term/GO:0045830
Set type: biological process
Association: gene-biological process associations from curated gene annotations
Measurement: association by literature curation

Genes (14):
CD28, CD40, CLCF1, EXOSC3, IFNG, IL2, IL4, NSD2, PAXIP1, STAT6, TBX21, TGFB1, TNFSF13, TNFSF4
